Structure: adult olfactory receptor neuron Or85a
Species: Drosophila melanogaster
Database: Alliance of Genome Resources curated wild-type expression
Description: Adult olfactory receptor neuron (ORN) that expresses Or85a and Or33b (Benton et al., 2025). Its dendrite transduces signals from antennal basiconic sensillum ab2 and it responds to ethyl-3-hydroxybutyrate (Benton et al., 2025). It innervates antennal lobe glomerulus DM5, bilaterally (Benton et al., 2025). It develops from an Nab precursor (Benton et al., 2025). There are approximately 23 of these cells on each side in females and around 16 in males (Grabe et al., 2016; Benton et al., 2025).
Identifier: FBbt:00067049
Synonyms: adult ORN Or85a; adult ORN Or85a/33b; odorant receptor neuron Or85a/33b; ORN (Or85a); ORN ab2B; ORN_DM5
Parent terms: is a antennal olfactory receptor neuron of basiconic sensillum; is a bilateral antennal lobe receptor neuron

Genes expressed here (1):
- Or85a (Odorant receptor 85a): (adult stage, RNA in situ) PMID:16139208; (adult stage, in situ reporter) PMID:16139209; 1 more
